Disease: acute biphenotypic leukemia
Species: Rattus norvegicus
Database: Alliance of Genome Resources disease annotations
Description: An acute leukemia that is characterized by the occurrence of more than one type of leukemia at the same time resulting from either the occurrence of blasts which coexpress myeloid and T or B lineage antigens or concurrent B and T lineage antigens.
Identifier: DOID:9953
Synonyms: acute B and T cell leukemia; acute biphenotypic leukemias; acute lymphocytic leukemia, B and T cell; B and T cell acute lymphoblastic leukemia; B- and T-cell mixed leukemia; Hybrid Acute Leukemia
Parent terms: is a T-cell non-Hodgkin lymphoma; is a acute leukemia
Evidence codes: IEA electronic annotation

Associated genes (1):
- Dot1l (DOT1 like histone lysine methyltransferase): implicated via orthology, IEA based on DOT1L (Hsa)
